Organism: Homo sapiens
Source: Harmonizome dataset GO Biological Process Annotations 2023
Set type: biological process
Association: gene-biological process associations from curated gene annotations
Measurement: association by literature curation

Genes (11):
- CYGB (cytoglobin)
- GTPBP4 (GTP binding protein 4)
- HBA1 (hemoglobin subunit alpha 1)
- HBB (hemoglobin subunit beta)
- HBD (hemoglobin subunit delta)
- HBE1 (hemoglobin subunit epsilon 1)
- HBG1 (hemoglobin subunit gamma 1)
- HBG2 (hemoglobin subunit gamma 2)
- HBZ (hemoglobin subunit zeta)
- IPCEF1 (interaction protein for cytohesin exchange factors 1)
- MB (myoglobin)

Gene set: oxygen transport
The directed movement of oxygen (O2) into, out of or within a cell, or between cells, by means of some agent such as a transporter or pore. (Gene Ontology, GO_0015671)
Link: http://amigo.geneontology.org/amigo/term/GO_0015671
